Organism: Canis lupus familiaris
Source: Gene Ontology annotations
Aspect: molecular function
Evidence codes: IBA biological aspect of ancestor; IEA electronic annotation

Genes annotated directly (2):
- H6PD (hexose-6-phosphate dehydrogenase/glucose 1-dehydrogenase): enables, IEA
- PGLS: enables, IEA; IBA

GO term: 6-phosphogluconolactonase activity
Catalysis of the reaction: 6-O-phosphono-D-glucono-1,5-lactone + H2O = 6-phospho-D-gluconate + H+.
Identifier: GO:0017057
Parent terms: is a carboxylic ester hydrolase activity
